L-glutamate transmembrane transporter activity
Canis lupus familiaris, Gene Ontology annotations

Enables the transfer of L-glutamate from one side of a membrane to the other. L-glutamate is the anion of 2-aminopentanedioic acid.

Identifier: GO:0005313
Parent terms: is a dicarboxylic acid transmembrane transporter activity; is a acidic amino acid transmembrane transporter activity; is a L-amino acid transmembrane transporter activity
Child terms with annotated genes: high-affinity L-glutamate transmembrane transporter activity (2); L-glutamate:proton antiporter activity (1)
Aspect: molecular function
Evidence codes: IBA biological aspect of ancestor; IEA electronic annotation; ISS sequence or structural similarity

Genes annotated directly (3):
- SLC1A6 (solute carrier family 1 member 6): enables, IBA; IEA; ISS
- SLC1A4 (solute carrier family 1 member 4): enables, IBA
- SLC1A5 (solute carrier family 1 member 5): enables, IBA

Genes annotated directly: enables, IEA (5):
SLC38A6, SLC1A2, SLC25A22, SLC17A8, SLC1A3

Genes annotated directly: enables, IBA; IEA (8):
A0A8I3NC10, SLC17A6, SLC17A7, SLC1A1, SLC1A7, SLC25A12, SLC25A13, SLC25A18
